Gene list: GOBP_IRON_ION_TRANSMEMBRANE_TRANSPORT
Species: Homo sapiens
Database: MSigDB 2026.2.Hs, GO biological process
Description: iron ion transmembrane transport
Exact source: GO:0034755

Members (22):
- ABCB6 (ATP binding cassette subfamily B member 6 (LAN blood group))
- ABCB7 (ATP binding cassette subfamily B member 7)
- ABCC5 (ATP binding cassette subfamily C member 5)
- CYBRD1 (cytochrome b reductase 1)
- HAMP (hepcidin antimicrobial peptide)
- HEPH (hephaestin)
- IFNG (interferon gamma)
- ISCU (iron-sulfur cluster assembly enzyme)
- LCN2 (lipocalin 2)
- MCOLN1 (mucolipin TRP cation channel 1)
- MCOLN2 (mucolipin TRP cation channel 2)
- MIR210 (microRNA 210)
- MMGT1 (membrane magnesium transporter 1)
- SCARA5 (scavenger receptor class A member 5)
- SLC11A1 (solute carrier family 11 member 1)
- SLC11A2 (solute carrier family 11 member 2)
- SLC25A28 (solute carrier family 25 member 28)
- SLC25A37 (solute carrier family 25 member 37)
- SLC39A14 (solute carrier family 39 member 14)
- SLC39A8 (solute carrier family 39 member 8)
- SLC40A1 (solute carrier family 40 member 1)
- TTYH1 (tweety family member 1)
